GO term: pigment cell development
Species: Gallus gallus
Database: Gene Ontology annotations
Description: The process whose specific outcome is the progression of a pigment cell over time, from its formation to the mature structure. Cell development does not include the steps involved in committing a cell to a pigment cell fate.
Identifier: GO:0070285
Parent terms: is a cell development; part of pigment cell differentiation
Aspect: biological process
Evidence codes: IEA electronic annotation

Genes annotated directly (2):
- ADAMTS20 (ADAM metallopeptidase with thrombospondin type 1 motif 20): involved in, IEA
- ADAMTS9 (ADAM metallopeptidase with thrombospondin type 1 motif 9): involved in, IEA
